Decreased circulating complement C5 concentration
Homo sapiens, Human Phenotype Ontology gene annotations

Concentration of the complement component C5 in the blood circulation below the lower limit of normal.

Identifier: HP:0033060
Synonyms: Decreased serum complement C5
Parent terms: is a Decreased circulating terminal complement component concentration

Genes with this phenotype in their diseases (1):
- C5 (complement C5): complement component 5 deficiency (OMIM:609536, 2/2)
